Organism: Homo sapiens
Source: ChEA3 tissue library, breast
Content: genes co-expressed with the factor in samples of this tissue

Co-expressed genes (300):
DOCK9, HIPK3, GAB1, OSBPL1A, ZNF521, PLSCR4, KIAA1217, MAML2, SESTD1, LIFR, RGL1, BICRAL, EFCAB14, ATP2B4, SPTBN1, RAP2A, SMARCA2, MPDZ, KCTD12, KLF9, HIVEP2, MEF2A, SERINC1, FOXO3, NFIB,
LATS1, PLEKHG1, ATF7, SLMAP, CYYR1, MKLN1, PDGFD, SH3GLB1, RNF38, ARHGEF7, TGFBR3, ARHGAP21, TM4SF18, KIAA1671, MTMR10, SNRK, ADAMTS5, ROCK2, ANO6, FAM13A, MFSD6, KLF11, CTSO, NCOA1, PJA2,
AFF1, FNDC3B, IGSF10, PPP1R12B, C1orf198, CTTNBP2NL, NFIX, ATF2, ATF7IP, FNDC3A, ECM2, MARF1, KLHL24, SOS1, NAB1, TBC1D4, PLPP3, PLPP1, FOXJ2, FILIP1L, BMPR2, SWAP70, PDZRN3, MEF2C, FMO2,
SPARCL1, HIVEP1, LRP6, RAPGEF5, CREB1, EIF4EBP2, UTRN, ZNF436, GABPA, SASH1, TCF12, KDR, PICALM, CCSER2, MPZL1, CD302, ETV6, SH3D19, ISM1, AHR, LCA5, PCDH18, ARHGEF6, ITGA9, STX12,
DCN, TMEM123, KLF12, WWTR1, ZFX, KLF3, SLIT3, VCAM1, RASAL2, NFAT5, FRY, HSD17B12, HLF, COL14A1, STRN, MFAP4, LMOD1, LY75, LDB2, PALLD, TIMP3, TULP4, PPP1CB, GPRC5B, LHFPL2,
SERPING1, MYLK, USP25, RAPGEF2, PDK4, ZMYM4, EHBP1, SSPN, APOLD1, MAMDC2, PARVA, CRYBG3, NTN4, OGN, PKN2, CYBRD1, PPP2R3A, LHFPL6, BHLHE41, EPAS1, RBFOX2, CLCN3, TCF7L2, RAPH1, PCMTD1,
KIDINS220, EP300, ARID5B, CPED1, LPP, TJP1, FBXL3, PIK3C2A, ECRG4, NCOA7, MTUS1, FAM8A1, ESYT2, PRELP, ZNF644, VEGFD, KIT, ANK2, CRYAB, PIK3R1, EPS15, ZNF518B, ACTA2, SELENOP, UBA3,
OMD, CHD9, ANGPTL1, ARHGAP31, ADD3, ADGRL4, USP9X, CREB3L2, FAM135A, PTPRB, TPP2, WEE1, ACVR1, WASL, SGCE, ARRDC3, PXDC1, ATP11B, FOXJ3, SOCS5, CPEB4, EPB41L2, DENND4C, USP24, PIKFYVE,
PUM1, FOXO1, CREB5, A2M, IGF1, ZBTB38, LMBRD1, LAMA2, BMP2K, RNF144B, MEOX2, FIBIN, TGFBR2, CLIC4, CD34, RCAN2, DDX17, CYTH3, IQGAP1, KDM6A, C2CD2, TXNIP, F8, ZFP36L1, ANTXR1,
DST, FCHO2, NDUFB11P1, BLTP1, TIMP2, DOCK11, RNF180, IFNGR1, CHL1, FBXO32, DPYSL2, SVEP1, GSN, SYNM, SECISBP2L, CTNND1, ANKRD17, EDNRB, MRAS, TAB2, PTAR1, AFDN, SH3PXD2B, VIT, RNF217,
QSER1, PELI1, IRF2BP2, TCF4, NR3C2, GNAQ, PIK3CA, KLHL38, ZFHX4, CRIM1, NDRG2, USP53, TEK, RNASE4, ZNF189, CD36, SMAD4, RCBTB2, ITGA1, MORC3, AQP1, EBF1, PABIR1, PRKAA1, EGR2,
ZNF608, BBX, APPL1, MED23, ENPP2, SNX18, STAT3, SORBS1, NCK2, NFIA, DPT, TRIM2, C1S, FBXO30, GRAMD2B, PTPRM, DSG2, ZNF25, RECK, EGFLAM, DNAJC3, C21orf91, NF1, GASK1B, RP11-835E18.4

Transcription factor: MBNL2 (muscleblind like splicing regulator 2)
